Organism: Homo sapiens
Source: Harmonizome dataset GO Cellular Component Annotations 2025
Set type: cellular component
Association: gene-cellular component associations from curated gene annotations
Measurement: association by literature curation

Genes (416):
ABCA13, ABCA2, ABCA3, ABCA4, ABCG4, ABHD17A, ABHD17B, ABHD17C, ACAP2, ACE2, ADGRE3, ADGRE5, ADRB2, ALDH3B1, ANKFY1, ANPEP, ANTXR1, ANTXR2, AP1B1, AP1G1, AP1M1, AP1M2, AP1S1, AP1S2, AP1S3,
AP2A1, AP2A2, AP2B1, AP2M1, AP2S1, AP3D1, APH1A, APH1B, APOB, APPBP2, APPL1, APPL2, AQP2, AQP5, AQP6, ARHGAP1, ARHGAP10, ARHGAP26, ARRB1, ARRB2, ATAD3B, ATP6AP1, ATP6AP2, ATP6V0A1, ATP6V0A2,
ATP6V0A4, ATP6V0B, ATP6V0C, ATP6V0D1, ATP6V0D2, ATP6V0E1, ATP6V0E2, ATP6V1A, ATP6V1D, ATP6V1F, ATP6V1H, B4GALT1, BACE1, C1D, C2CD5, C5AR1, CA4, CACNG2, CACNG3, CACNG4, CACNG8, CAMK2A, CAMK2B, CAMK2D, CAMK2G,
CAV1, CD163, CD177, CD36, CD44, CD55, CD58, CD63, CD74, CD9, CD93, CFTR, CHMP1B, CHMP6, CLCN3, CLCN4, CLCN5, CLCN6, CLEC4C, CNGA2, CNGA4, CNGB1, COLEC12, COPB1, CORO1C,
CR1, CSF3R, CSPG5, CTSD, CXCR1, CXCR2, DBH, DCSTAMP, DIAPH1, DNAJC13, DNM2, DOK3, DYNC1LI1, DYSF, ECE1, EEF1AKMT4-ECE2, EGFR, EHD1, EHD2, EHD3, ENTPD7, EQTN, ERBB2, EXOC3, FABP5,
FAM170B, FCGR2A, FFAR4, FIG4, FLT3, FMN2, FPR1, FRMPD3, GGA1, GGA2, GGA3, GJA1, GOPC, GPER1, GPHRA, GPR161, GRIA1, GRIA2, GRIA3, GRIA4, HBEGF, HLA-B, HLA-C, HLA-DPA1, HLA-DQA1,
HLA-DQA2, HLA-DQB2, HLA-DRA, HLA-DRB1, HLA-DRB3, HLA-DRB4, HLA-DRB5, HVCN1, ICA1, IGF2R, INSR, IQGAP1, IQGAP2, IRAK1, IRAK2, IRAK4, IRF7, ITGAX, ITGB1, ITM2B, ITPR1, ITPR2, ITPR3, IYD, IZUMO3,
KIF13A, LAMP1, LAMP5, LAMTOR2, LAMTOR3, LDLR, LGALS3, LILRA6, LLGL1, LOC124905743, LY96, LYN, MAP3K7, MARCO, MCOLN1, MDM2, MFSD8, MICAL1, MMP12, MOXD1, MRC1, MREG, MSR1, MTMR4, MVB12A,
MVB12B, MYCBP2, MYD88, MYO1B, MYO5B, NANOS3, NCF4, NCKAP1L, NCSTN, NDUFA2, NOSTRIN, NOTCH1, NSG2, NTRK1, OCA2, ORMDL3, P2RX1, PECAM1, PI4K2A, PI4KA, PICK1, PIKFYVE, PIP5K1C, PKD1, PLEKHF1,
PLEKHM2, PMEPA1, PSENEN, PTAFR, PTCH1, PTPRC, PTPRN2, RAB10, RAB11A, RAB11FIP2, RAB11FIP3, RAB15, RAB18, RAB1A, RAB23, RAB24, RAB26, RAB31, RAB35, RAB3A, RAB4A, RAB4B, RAB5A, RAB5B, RAB6A,
RAB7A, RAB8A, RAB8B, RAB9B, RALA, RAP1A, RBSN, REP15, RET, RFFL, RHOA, RHOB, RHOBTB1, RHOBTB2, RHOD, RHOF, RHOG, RHOQ, RHOU, RIPK1, RNASE1, RNASEK, RNF144A, RPS27A, SCARB1,
SCARB2, SCARF1, SCG3, SELL, SERPINB10, SERPINB6, SGSM1, SH3BP5, SIGLEC5, SIGLEC9, SIRPB1, SLA2, SLC11A1, SLC11A2, SLC12A2, SLC15A3, SLC18A1, SLC18A2, SLC18B1, SLC26A9, SLC2A3, SLC2A4, SLC30A1, SLC30A2, SLC30A4,
SLC30A5, SLC30A8, SLC39A13, SLC48A1, SLC6A4, SLC75A1, SMOX, SNF8, SNX1, SNX16, SNX17, SNX2, SNX3, SNX9, SORL1, SORT1, SPACA4, SPIRE1, SPIRE2, SPPL2A, SPPL2B, SPPL2C, SPPL3, STAB1, STAB2,
STEAP3, STEAP4, STING1, SVIP, TAB1, TAB2, TAB3, TBC1D5, TCIRG1, TEPSIN, TF, TFRC, TICAM1, TLR2, TLR3, TLR4, TLR7, TLR8, TLR9, TMBIM1, TMED10, TMED7-TICAM2, TMEM108, TMEM165, TMEM175,
TMEM179B, TMEM184A, TMEM190, TMEM67, TOM1, TOR1A, TPCN1, TPCN2, TRAF3, TRAF6, TRARG1, TRIM72, TRPM2, TSG101, TYROBP, TYRP1, UBA1, UBA52, UBAP1, UBB, UBC, VAC14, VAMP2, VAMP5, VAMP7,
VAMP8, VOPP1, VPS11, VPS13A, VPS16, VPS18, VPS25, VPS26A, VPS28, VPS33A, VPS33B, VPS35, VPS37A, VPS37B, VPS37C, VPS37D, VPS39, VPS41, VPS45, VPS4A, VPS4B, WASL, WDR44, WDR81, WDR83,
WDR91, WIPI1, WLS, WNT1, WNT3, WNT3A, WNT4, WNT5A, WNT5B, WNT6, WNT7A, WNT7B, ZDHHC11, ZDHHC13, ZDHHC17, ZNRF2

Gene list: cytoplasmic vesicle membrane
The lipid bilayer surrounding a cytoplasmic vesicle. (Gene Ontology, GO_0030659)
Link: http://amigo.geneontology.org/amigo/term/GO:0030659
